Organism: Homo sapiens
Source: miEAA, GO Annotations indirect mature

microRNAs (111):
hsa-miR-103b, hsa-miR-10b-5p, hsa-miR-122-5p, hsa-miR-1229-3p, hsa-miR-1247-3p, hsa-miR-1285-3p, hsa-miR-1292-3p, hsa-miR-143-5p, hsa-miR-15a-5p, hsa-miR-15b-5p, hsa-miR-16-5p, hsa-miR-17-3p, hsa-miR-181b-2-3p, hsa-miR-181b-3p, hsa-miR-1827, hsa-miR-1910-3p, hsa-miR-192-5p, hsa-miR-195-5p, hsa-miR-21-5p, hsa-miR-215-3p, hsa-miR-215-5p, hsa-miR-219b-5p, hsa-miR-24-3p, hsa-miR-26b-5p, hsa-miR-29b-1-5p,
hsa-miR-29b-2-5p, hsa-miR-3065-3p, hsa-miR-3135b, hsa-miR-3187-5p, hsa-miR-32-3p, hsa-miR-323a-3p, hsa-miR-3612, hsa-miR-363-5p, hsa-miR-3652, hsa-miR-3660, hsa-miR-3664-3p, hsa-miR-373-3p, hsa-miR-378a-5p, hsa-miR-383-3p, hsa-miR-3929, hsa-miR-3977, hsa-miR-4284, hsa-miR-4327, hsa-miR-4420, hsa-miR-4430, hsa-miR-4432, hsa-miR-4433a-3p, hsa-miR-4474-5p, hsa-miR-4478, hsa-miR-4486,
hsa-miR-4505, hsa-miR-4522, hsa-miR-4526, hsa-miR-4537, hsa-miR-455-3p, hsa-miR-4649-3p, hsa-miR-4649-5p, hsa-miR-4695-5p, hsa-miR-4704-3p, hsa-miR-4722-5p, hsa-miR-4744, hsa-miR-4768-3p, hsa-miR-485-5p, hsa-miR-5001-3p, hsa-miR-500b-3p, hsa-miR-504-3p, hsa-miR-505-5p, hsa-miR-510-5p, hsa-miR-512-5p, hsa-miR-5189-5p, hsa-miR-520d-5p, hsa-miR-524-5p, hsa-miR-564, hsa-miR-5687, hsa-miR-569,
hsa-miR-5693, hsa-miR-5698, hsa-miR-5787, hsa-miR-589-3p, hsa-miR-612, hsa-miR-6499-3p, hsa-miR-650, hsa-miR-6511a-5p, hsa-miR-6512-3p, hsa-miR-6516-5p, hsa-miR-653-3p, hsa-miR-661, hsa-miR-665, hsa-miR-6720-5p, hsa-miR-6729-5p, hsa-miR-6745, hsa-miR-6773-3p, hsa-miR-6804-5p, hsa-miR-6808-5p, hsa-miR-6837-3p, hsa-miR-6849-3p, hsa-miR-6854-5p, hsa-miR-6860, hsa-miR-6879-3p, hsa-miR-6880-5p,
hsa-miR-6884-5p, hsa-miR-6890-3p, hsa-miR-6893-5p, hsa-miR-7112-5p, hsa-miR-7160-5p, hsa-miR-766-3p, hsa-miR-7705, hsa-miR-7977, hsa-miR-891a-3p, hsa-miR-939-3p, hsa-miR-940

microRNA set: maintenance of centrosome location (GO:0051661)
